Sneezing
Homo sapiens, DisGeNET, all sources

UMLS: C0037383
Class: Sign or Symptom

Score 0.3 or more (2):
TRPV1, TRPA1

Score 0.1 to 0.3 (1):
HCG27

Score below 0.1, mostly text-mined (17):
- IFNG (interferon gamma)
- IL4 (interleukin 4)
- IL13 (interleukin 13)
- PTGDS (prostaglandin D2 synthase)
- HPGDS (hematopoietic prostaglandin D synthase)
- IL33 (interleukin 33)
- CDK9 (cyclin dependent kinase 9)
- HDC (histidine decarboxylase)
- CXCL8 (C-X-C motif chemokine ligand 8)
- DYNLL1 (dynein light chain LC8-type 1)
- PER2 (period circadian regulator 2)
- ADIPOQ (adiponectin, C1Q and collagen domain containing)
- DLEC1 (DLEC1 cilia and flagella associated protein)
- DLC1 (DLC1 Rho GTPase activating protein)
- CRLF2 (cytokine receptor like factor 2)
- MIR146A (microRNA 146a)
- MIR155 (microRNA 155)
